Organism: Rattus norvegicus
Source: Gene Ontology annotations
Aspect: molecular function
Evidence codes: IBA biological aspect of ancestor; IEA electronic annotation; ISO sequence orthology; ISS sequence or structural similarity

Genes annotated directly (7):
- Asmtl (acetylserotonin O-methyltransferase-like): enables, IEA; IBA
- Dctpp1 (dCTP pyrophosphatase 1): enables, IEA; ISS; ISO
- Dhx9 (DExH-box helicase 9): enables, IEA; ISO
- Enpp1 (ectonucleotide pyrophosphatase/phosphodiesterase 1): enables, IEA; ISS; ISO
- Enpp3 (ectonucleotide pyrophosphatase/phosphodiesterase 3): enables, IEA; ISS; IBA; ISO
- Itpa (inosine triphosphatase): enables, IEA; ISO
- Nudt15 (nudix hydrolase 15): enables, IEA; ISO

Further genes annotated to more specific terms (3):
Dut, Nudt16, Nudt1

GO term: nucleoside triphosphate diphosphatase activity
Catalysis of the reaction: a nucleoside triphosphate + H2O = a nucleotide + H+ + diphosphate.
Identifier: GO:0047429
Synonyms: nucleoside-triphosphate diphosphatase activity; nucleoside-triphosphate diphosphohydrolase activity; nucleoside-triphosphate pyrophosphatase activity
Parent terms: is a pyrophosphatase activity
Child terms with annotated genes: dUTP diphosphatase activity (1); 8-oxo-7,8-dihydroguanosine triphosphate pyrophosphatase activity (2); dATP diphosphatase activity (1); 8-oxo-7,8-dihydrodeoxyguanosine triphosphate pyrophosphatase activity (2); dITP diphosphatase activity (2); dGTP diphosphatase activity (1); dTTP diphosphatase activity (1); GTP diphosphatase activity (2); ITP diphosphatase activity (1); UTP diphosphatase activity (3); XTP diphosphatase activity (1); ATP diphosphatase activity (3); dCTP diphosphatase activity (1); 2-hydroxy-ATP hydrolase activity (1); 2-hydroxy-dATP hydrolase activity (1)
